ML171 Analog
Homo sapiens, Probes & Drugs

Targets (4):
- CYBB (cytochrome b-245 beta chain): biochemical pActivity 5.05
- NOX1 (NADPH oxidase 1): biochemical pActivity 5.65; cellular pActivity 6.5
- NOX3 (NADPH oxidase 3): biochemical pActivity 5.12
- NOX4 (NADPH oxidase 4): biochemical pActivity 5.3
